invasive aspergillosis
Homo sapiens, Alliance of Genome Resources disease annotations

An aspergillosis that is a serious fungal infection of the lung with pneumonia caused by Aspergillus, which spreads to other parts of the body through bloodstream in patients with acute leukemia and recipients of tissue transplants. Clinical symptoms include pulmonary nodules and hemorrhage.

Identifier: DOID:0050073
Synonyms: Allergic Bronchopulmonary Mycoses; Allergic Bronchopulmonary Mycosis; Aspergilloses, Lung; Bronchopulmonary Aspergillose; Bronchopulmonary Aspergilloses; Bronchopulmonary Aspergillosis
Parent terms: is a aspergillosis; is a Invasive Fungal Infections
Child terms with annotated genes: pulmonary aspergilloma (1); allergic bronchopulmonary aspergillosis (8)
Evidence codes: IAGP association of genotype and phenotype; IDA direct assay; IEA electronic annotation; IEP expression pattern

Associated genes (19):
- BPI (bactericidal permeability increasing protein): marker, IEP PMID:33233831
- CCL2 (C-C motif chemokine ligand 2): implicated via orthology, IEA based on Ccl2 (Rno)
- CD209 (CD209 molecule): implicated, IAGP PMID:22384201
- CHIA (chitinase acidic): marker via orthology, IEA based on Chia (Rno)
- CHIT1 (chitinase 1): implicated via orthology, IEA based on Chit1 (Rno)
- CXCL8 (C-X-C motif chemokine ligand 8): marker, IEP PMID:33233831
- CXCR3 (C-X-C motif chemokine receptor 3): marker, IEP PMID:17298426
- CYP2C19 (cytochrome P450 family 2 subfamily C member 19): implicated, IAGP PMID:26861072
- DENND1B (DENN domain containing 1B): implicated, IAGP PMID:24712925
- FGF2 (fibroblast growth factor 2): implicated, IDA PMID:23303813
- IL1A (interleukin 1 alpha): implicated, IAGP PMID:18484169
- IL1B (interleukin 1 beta): implicated, IAGP PMID:18484169
- ITIH4 (inter-alpha-trypsin inhibitor heavy chain 4): marker via orthology, IEA based on Itih4 (Rno)
- LBP (lipopolysaccharide binding protein): marker, IEP PMID:33233831
- MBL2 (mannose binding lectin 2): implicated, IAGP PMID:17311505; IDA PMID:17335555
- PLAT (plasminogen activator, tissue type): implicated, IAGP PMID:24712925
- PTX3 (pentraxin 3): marker, IEP PMID:28487045; IEP PMID:29020397; IEP PMID:29964232 | implicated, IAGP PMID:29020397; IAGP PMID:30275011
- TLR4 (toll like receptor 4): implicated, IAGP PMID:18275280
- VEGFA (vascular endothelial growth factor A): implicated, IDA PMID:23303813; IAGP PMID:24712925

Shown not to apply (1):
- PTX3 : not implicated, IAGP PMID:29020397

Further genes annotated to more specific terms (7):
CCL17, CFTR, HLA-DQB1, HLA-DRB1, IGHE, TLR9, TNFRSF1A
